Organism: Homo sapiens
Source: Human Phenotype Ontology gene annotations

Genes with this phenotype in their diseases (1):
- OXCT1 (3-oxoacid CoA-transferase 1): succinyl-CoA:3-ketoacid CoA transferase deficiency (OMIM:245050, 1/1); Succinyl-CoA:3-oxoacid CoA transferase deficiency (ORPHA:832, very frequent)

Phenotype: Reduced succinyl-CoA:3-oxoacid-CoA transferase activity in cultured fibroblasts
Activity of succinyl-CoA:3-oxoacid-CoA transferase (SCOT, or OXCT1; EC 2.8.3.5) below the lower limit of normal in cultured fibroblasts.
Identifier: HP:6000361
Parent terms: is a Abnormal enzyme activity in cultured fibroblasts
